Organism: Aspergillus nidulans FGSC A4
Source: Gene Ontology annotations
Aspect: molecular function
Evidence codes: IEA electronic annotation

Genes annotated directly (1):
- ANIA_02583: enables, IEA

GO term: glyceraldehyde-3-phosphate dehydrogenase (NADP+) (phosphorylating) activity
Catalysis of the reaction: phosphate + NADP+ + glyceraldehyde-3-phosphate = NADPH + 3-phospho-D-glyceroyl-phosphate.
Identifier: GO:0047100
Parent terms: is a glyceraldehyde-3-phosphate dehydrogenase (phosphorylating, [NAD(P)+] ) activity
